Compound: ACPT-I
Species: Homo sapiens
Database: Probes & Drugs

Targets (4):
- GRM6 (glutamate metabotropic receptor 6): agonist; cellular pActivity 4.96
- GRM8 (glutamate metabotropic receptor 8): partial agonist; biochemical pActivity 5.1; cellular pActivity 5.29
- GRM4 (glutamate metabotropic receptor 4): agonist; biochemical pActivity 5.1; cellular pActivity 5.16
- FFP: biochemical pActivity 4.28
